Relations of Homo sapiens ZNF273 in curated interaction databases, through Pathway Commons

ZNF273 interacts with ANOS1 (BioGRID) [PMID 33961781]; CA14 (IntAct/BioGRID) [PMID 21988832]; FBLN5 (BioGRID) [PMID 33961781]; GBA1 (BioGRID) [PMID 34644545]; HDAC1 (IntAct/BioGRID) [PMID 26496610]; KRTAP10-5 (IntAct/BioGRID) [PMID 25416956]; LTBP2 (BioGRID) [PMID 33961781]; NIFK (BioGRID) [PMID 34079125]; PRR3 (BioGRID) [PMID 33961781]; PURG (BioGRID) [PMID 33961781]; RPL27A (BioGRID) [PMID 33961781]; RPS13 (BioGRID) [PMID 33961781]; RPS3 (BioGRID) [PMID 33961781]; SP8 (IntAct/BioGRID) [PMID 20211142]; STX1A (HPRD) [PMID 15184072]; STX4 (HPRD) [PMID 15184072]; TENT5A (IntAct/BioGRID) [PMID 26496610]; TRIM28 (IntAct/BioGRID) [PMID 28514442, 33961781]; VIRMA (BioGRID) [PMID 29507755]; ZNF512 (IntAct/BioGRID) [PMID 28514442, 33961781]; ZNF707 (IntAct/BioGRID) [PMID 26186194, 28514442, 33961781].